BE2M17
Homo sapiens, Harmonizome dataset DepMap CRISPR Gene Dependency

Neuroblastoma cell line (Cancer Dependency Map)

Link: https://depmap.org/portal/cell_line/ACH-002217
Set type: cell line
Association: gene-cell line associations by sensitivity of cell line to gene knockdown
Measurement: relative cell proliferation

Genes (1315):
HTR1E, ATE1, CLOCK, ERCC5, ADO, FZD7, ERC1, PHLDB1, MAP3K21, RALGDS, DHCR24, IFNK, HAND2, GNAO1, METTL26, CCER1, MAP3K5, TLX2, SDCCAG8, RBMS3, SEMA3E, TMEM234, MAGI1, PCDH9, BTBD16,
SOX21, CLEC11A, INSL5, GJC1, ARAP3, FOXN3, DNALI1, RIMBP2, PHLPP2, BMPR1B, TUT4, ALPG, HDAC2, CAMK2N2, ATXN7, TIGD2, RUNDC3A, MAP1LC3C, CPSF4L, TBX20, UBR7, LAPTM5, ZSWIM5, BAG3, UBR1,
ISL1, TFAP2B, FAM229B, WDR20, PHOX2A, ANKRD9, LCK, ARHGAP21, C5orf47, ZP4, OPN3, RASGEF1C, FRMD4B, PRKCE, KIFC3, SHISA6, FAM43A, LUC7L, HRH1, PTPN14, UCP1, ECH1, UNC5C, CHRM3, INPP5B,
EOGT, GPR107, RXFP1, KCNA7, KANK1, LRRC42, SLC35H1, PIM1, GAL3ST2, FAM174B, GJB3, UBE2QL1, ABI2, CDKN1A, BCL2, LNP1, PDLIM5, EVA1B, DISC1, GNPAT, EXOC3L4, FLT4, ERBB4, NOAZFP, IDI1,
TRIM62, RHBDL2, NANOS1, ADRA2A, TK1, MAN2B2, DSCAM, ZNF467, TSHZ1, PCNX2, GRM3, DCAF8L1, TMC8, NTPCR, MTRR, PDLIM3, BCOR, GJB4, MPLKIP, MAPK8IP3, FSD1, SRL, SLC5A9, ADAMTS17, GIPC2,
ATP4A, L1CAM, ZC3H15, MAPK13, NADK, TMEM39B, HPR, SPATA6, CEP162, ADAM19, MAP10, GFRA2, TLNRD1, ATG2B, MYCN, ZC3H14, CDK5R2, LRRK2, SCRIB, EBF3, FLNA, STRADB, ANGEL2, WDR37, TSPEAR,
C1QTNF8, KBTBD2, MANEAL, SATB1, CLINT1, ACADSB, TECTB, ABCB4, EBLN1, LOC105375355, G0S2, LAMB1, SPRN, HOXD11, TMEM125, CKB, GPX7, USB1, FEZF2, TRIM68, EBPL, FCGR3A, ACP7, CADPS, WSCD1,
FBXW7, CNTN3, CNFN, FRS2, EPB41, CDK13, DTX1, KLHL15, ASTE1, WSB2, ATXN2, ANKRD34C, ST6GALNAC5, PLXNA2, CLCN2, SDK2, DMRTA2, TTC39A, CLDN3, GTPBP2, PECR, AOC1, AP1S2, DRD4, ABCB9,
TMF1, PPP1R13L, SLC8A2, C1orf115, TBC1D20, EPHA10, ADRA2C, PPFIA3, GUCA2B, NKX6-2, SPTBN1, ANK2, DNAJC10, ATP2C1, TSPAN32, TRAF5, VKORC1, ZNF536, HPCAL1, RAB24, GUSB, SORCS2, PLXNA3, CLDN4, C1QTNF5,
C19orf84, TESC, MAN2A2, IGDCC4, SFXN2, ADRA1B, SMAD4, MEIS2, GPR26, RAVER2, ADM5, MXD4, DKKL1, ANO9, RAB3B, FAM194C, KLK3, CES5A, C1orf50, HMBOX1, FOXI2, SLC30A10, TMEM59, CACNA1I, ZFPM1,
CELSR1, ANKRD2, PPP4R1, PNMA8B, DRC8, LYST, DCLK2, RAB43, GLRA3, APC2, NAGS, CFAP57, EZH2, PLEKHA4, MMP21, ZCCHC24, BEND5, FMNL2, CALHM2, GRM1, KCNC3, TWIST1, GPR27, CEP170, HOXD12,
TRPV3, DYRK1A, AGK, FARP1, PLA2R1, H4C13, MATN1, STXBP1, ARSH, TMEM198, BLM, PTGER3, FGF21, ENO2, FMN2, TTC22, HOXA10, DLC1, ZC2HC1B, CEP128, C10orf88, AADAT, PDPR, ATP6V0A4, NOXO1,
BMP5, B3GALT4, WNT3A, NEFH, PDZD7, CHURC1, TMEM200B, DUSP22, HS1BP3, SCMH1, PCSK7, EIF4E3, WWC1, ZNF76, GPATCH8, CADM2, BLOC1S4, LDHB, LIN28B, KIF1C, TPSAB1, TMEM179, CDKN2B, ITFG2, LAMB3,
SIPA1L2, XDH, TANC2, SIGLEC8, BAHD1, NID1, ZFYVE21, NR0B1, BRPF3, NT5C1B, FOXE3, PPM1E, KISS1R, TECTA, JAG2, RBMXL2, AGBL4, CACNG5, SLC12A2, CPNE9, AKAIN1, LINGO3, RNF146, PDCD4, RGS6,
ESPN, LAMA4, EPM2AIP1, LDHD, ABLIM3, AEBP2, COG5, VPS37D, HSD11B1, YIPF5, GRN, FOXB2, GCSAML, PLA2G12A, ZBTB42, BMP2K, DOCK11, NKAIN4, PLXNB3, MFAP3L, C1orf122, PRICKLE2, GNA11, FAF1, TACSTD2,
GRIK3, H4C16, VIL1, NPAS1, USP32, BTNL3, CYTH2, PAEP, MUC6, ADAMTS9, ZNF318, LEPR, ACSL1, NRTN, KCNK1, SERINC2, NUDT12, CEP350, LTC4S, STC2, ASB6, MAGI2, GXYLT2, ZNF786, ARX,
RNF19B, ZSCAN20, POLM, BPIFB1, NIPAL4, SLC25A19, SCN4B, PLA2G4B, HMGCLL1, SYTL1, NPHS1, RFX3, LRRC4B, GALNT9, JPH1, R3HDM1, AGT, FAT1, ITPR3, PKP3, APH1B, CD164, CNGA4, HUS1B, MAP3K10,
TRIM72, ERO1B, SLC35G5, FES, STX11, ITGA4, ASB2, ZIC5, CST1, EDEM3, ANKRD26, ELANE, FAM163B, MEI1, ZBTB34, IQSEC2, ATP7A, MIXL1, CMPK2, RAB18, CORO1A, DCDC2, OTUD7A, LRAT, TXLNA,
ACAD10, TRIM47, SAMD7, TMEM132D, SGIP1, ZNF541, DEDD2, ZDHHC1, RAF1, PRM1, KRT31, MPV17L, MLNR, PSG5, CFAP263, GRIN2A, FOXD3, FOXP3, SLC38A11, DRC3, KIF26B, FDFT1, ZFAT, TRIM42, STK32C,
TMEM200C, ADCY8, RNF11, CALB2, MPDZ, CCL13, CENPU, NPY, CPD, FBXO42, SSX7, ECHDC2, PTPRG, SLC44A5, KIAA0930, DUSP5, NOL3, CACNA1S, RTL9, CLDN19, INF2, ALS2, PLBD2, SPATA45, PPP1R35,
EFCAB7, MON1B, MMP23B, ACAD8, CLMP, SERPINA5, PCDHGA1, ATP2B2, TSPAN17, CDCP2, ZNF526, KIF19, PLPPR3, XYLB, NOS1, FNDC8, POMC, RWDD3, CASP10, DMAC1, BSND, NMNAT2, PROC, ITPKB, SUFU,
TRIM67, CSF3R, TTC13, FRMD6, MSI2, SLC1A7, GNG4, ARHGAP8, TSPAN1, CYP4B1, HDAC6, PCGF1, HPF1, CC2D1B, MAPKAPK5, IGFBP2, MTERF1, FAM161A, SORL1, PPM1N, DIO1, KIAA0319L, TSSK3, ADH5, EXOC4,
GALNT3, USP17L10, TCF24, TIE1, OSCP1, GRM7, NCDN, IGFBPL1, ADH1B, FZR1, ACR, STRN4, YOD1, ALCAM, DHX34, PSCA, SPHK2, KIF21A, ZSWIM4, ECEL1, AKAP4, MTO1, FCSK, KDM2B, CTSE,
PTRHD1, ASPG, SSC4D, RANBP9, BRINP1, ZNF672, MIDN, HACE1, MECR, SCRG1, DZIP1, SLC35F3, MTUS1, PHETA1, CAPN9, MCC, SHFL, C1orf216, COL27A1, SCN5A, BOK, IBTK, CLIP4, SHISAL2A, PSEN2,
DOCK4, SNAP25, SUMO1, CIMAP2, TBX3, NID2, NSUN5, ROBO2, LIN9, MYO1G, PCDH19, RBM33, CCKBR, CCM2, SZT2, LTBR, MYO7B, GSE1, DYNAP, FLACC1, PIM3, BSDC1, GPRIN1, SCN11A, PRDM1,
ADPRS, LCMT2, GPR78, TACC2, CLIP2, KRTAP10-5, SLC2A3, NKAPL, CBY3, ADRB1, BHLHE22, EXOC2, PIGQ, DNPEP, GOLT1B, DOCK9, USP27X, FGF1, PTCHD1, PGGHG, KCNK12, SCML4, RTL1, AKAP9, NUDT8,
FAM209B, RTL8B, EFNA2, NLRP3, PRIMA1, MYO1H, ATP10A, DPYS, RCN3, CYP11B1, PWWP2A, EFHC2, CHRNA4, LIMS2, GNA14, CCDC17, CITED4, GAB2, SRD5A1, GTSE1, FURIN, TRIM58, CCNT2, GPR17, KCNK17,
LKAAEAR1, RALBP1, ALLC, SOS1, HOXD13, EVC2, ARL6IP5, RPE65, NCLN, PER2, VSIG4, PLD6, BEST2, NECTIN1, SPTB, PROZ, CA11, ENPP7, MRM1, FAT4, FAM47C, AVPR1A, EIF4H, MLXIPL, UNC45B,
DRC7, LRBA, RAB6B, ITGA2B, FNDC5, SLIT3, CAMSAP3, NPEPL1, DPP7, ADGRG1, UNG, CCDC158, MYPOP, EID3, SELENOO, EML5, OTUB2, SRCIN1, HK3, GHDC, SHC2, AMIGO1, SHOC2, SMG8, SCUBE1,
CBX6, SYNPO2, THAP3, KCNV2, SOWAHD, ADH6, WDR90, PDF, SRC, PLK3, AP3S1, PCM1, ASPNAT, TEKTL1, KCNK9, KAT2A, SCRT1, GAPDHS, SPATC1L, PTOV1, VILL, FRMPD4, SH3BP5L, FAP, GAA,
FREM2, FBXL19, GALNT5, RHOBTB2, BNC1, APOA4, WDTC1, MSLN, COL9A2, GNG10, ANKRD13C, TJAP1, FBXO4, TMEM102, MPL, SGPP1, TPP2, POU2F3, GREM2, BIN1, MTNR1A, WAPL, SLC6A11, FZD1, SPART,
SCCPDH, SLC25A51, MAD1L1, NPL, CGA, DCDC2B, INSR, GTF2IRD1, VIPAS39, TMEM235, PTF1A, SYNGR2, SLC25A1, PDZK1IP1, SFT2D3, CXorf38, B3GNT7, METTL5, TACR3, PLXNC1, TRIM8, CDV3, DNPH1, SRSF4, COG7,
COL10A1, GJB5, RABAC1, PUS1, GPR50, TRAPPC9, CCL2, PDZRN3, TSNAX, SOX14, SEMA6B, COL22A1, CHST2, COG6, ZBTB8B, COL19A1, FOXQ1, CCDC6, BEST4, TTC21B, NYAP2, APOH, TMEM231, LPAR5, MTSS2,
ENAH, CCDC80, NRG2, PREP, ARF6, MYBPH, BCKDHB, CCL24, MPP3, KCNG2, LOXL1, FPR3, MPP4, TIGIT, METTL21A, IRF3, LBR, PPP1R37, TBC1D9B, TMPRSS9, CFAP206, LDB1, SMDT1, HECTD3, HGH1,
FGFRL1, TTBK2, TMEM121, HAPLN3, NPC1L1, UBN1, PITX3, CCL1, ZYG11B, ADCY9, TYRO3, ABCC9, TEX47, SOWAHB, IGF1R, MUTYH, MITF, FUT4, NGEF, DSC1, IRF7, ARL10, HSPB1, CANT1, GDI1,
TGM6, PEAR1, AFAP1L2, SIAH2, MSANTD1, ZC3H12A, ITGAE, BHLHA9, INSM2, TMEM119, MYO7A, EPHB6, LRSAM1, SCUBE2, CZIB, TADA2B, VAMP1, IREB2, GPR180, KCNK13, TTC39B, SNX27, EIF3K, NPPC, HAP1,
GPBAR1, PLEKHF1, EBF4, GRM6, TBX21, DYNLT4, ENTREP1, CHRNE, SPTAN1, NLRP10, SCRT2, NUPR2, PLOD2, IFT140, ITPRIP, COL5A1, TSGA10, HOXA13, XTBD1, ISOC1, CLIP1, USP24, NDUFS7, ZNF341, EFEMP1,
SYNPR, RAB20, CACHD1, MINDY4, PROB1, SFTPA1, LGR6, C1orf35, BCL2L15, CASP7, LMTK3, FAM229A, TMEM204, TIAM1, NDUFA10, NR1I3, SAP30, PTPRU, CHST4, APPL2, MDH1B, WIPI2, ACE, PATJ, LDLRAD1,
REC114, FTMT, FDX1, SMARCC1, SALL1, IRS2, TTC38, NRAP, MCF2L, PRMT8, KCNG3, TLE6, SUN2, AGO1, HABP2, PCDHB5, CRELD1, RFLNA, GRAMD1B, C14orf180, DENND10, MAPK12, PGP, ENOX2, A4GALT,
FPGT, ATP1A3, SLC30A7, PMAIP1, MTA1, ZNF214, POLR2M, CERK, TMPRSS4, RAB41, GPC4, CD36, SLC29A2, RHOF, KCNJ14, TLCD4, TRMT10A, TSHZ2, PTPN21, HCK, GPR152, THRSP, MRGPRF, ARID1A, TCL1B,
TMEM187, ARHGAP19, ITPKA, TKTL2, SBSN, PCDH10, MEX3C, CDCA4, SCML2, ARHGAP5, CYP4A22, TMEM35B, SACK1E, SLC2A13, TMEM63B, SH2B1, ZNF692, NMUR1, JAZF1, FAM149A, PDZD4, ADAMTS19, WNK4, HS3ST6, KLF9,
CYP2J2, AMY2A, SLFNL1, CHRNA2, KBTBD13, DIABLO, SPOCK1, PRLHR, GKN2, CYP4X1, IGFN1, DENND2B, OLIG1, CEP43, GPR12, CPNE2, PRMT6, NUDCD2, UTRN, SLC16A5, ARL6IP1, SPATA3, TROAP, RP9, ZEB1,
TRIM25, RASL10B, ZDHHC24, KCNQ1, TKTL1, C19orf73, USP3, CPOX, TTC14, VAT1, LEFTY1, CCL22, ITPR1, SAFB2, PEX11A, MAN1A1, CCDC191, SCAND1, ZNF292, MPO, CEP170B, ZNF326, HDAC10, LANCL3, TAL1,
PATZ1, MUC17, NAP1L3, PARP12, PIN4, VPS53, LHX6, CLCN5, NPHP4, DAPK1, KLHL42, ARHGAP26, ZC3H7B, HEY1, HAGHL, NDUFS6, SLC27A3, DCUN1D1, GP9, S1PR3, TMEM167A, KLHL13, ULK1, SP9, CUX2,
TNK1, PTGER2, COL12A1, RAP2A, TGM1, CHRNA1, ZRANB2, PRDX2, TBKBP1, SAP130, DKK3, AK3, HOATZ, SPX, SPESP1, IHH, ADAMTS10, ZNF689, TREML4, BRICD5, SLC1A5, MT1B, C8A, NSRP1, CDC42SE1,
B3GNT9, GATAD2B, SMYD3, FBRSL1, GDF7, PCNP, GPAA1, RSRC2, WSCD2, SLC25A38, AKT3, UBE2O, IRX4, PTH2, RILPL2, SFRP4, RYR2, TRIM9, ABCC10, HDAC5, NALF1, CNOT12, NAGA, SUPT7L, NCF2,
GALNT7, CAMK1, SLC12A4, GGACT, DCAF4L2, IRF2BP2, SLC8B1, CNTNAP5, NDUFA9, RAP2B, MGMT, SLC51A, LBX1, NGFR, LHPP, C4orf46, LMOD3, CTXN1, ATPSCKMT, PVR, SLC12A3, PTP4A3, GABRA5, RNF214, DMRTB1,
TULP2, POU3F4, HRH2, FNDC1, INS, NFKBID, UQCR11, SOX30, H1-10, TADA3, LYPD4, MIF4GD, HIC1, KLHL1, RDM1, DOP1A, PILRB, BOC, FUT3, LYPD5, CDCA3, IFI6, ASL, IGF2, CCNP,
EPHA8, PRR23B, C6orf120, IRX6, EFNA3, VOPP1, XKR8, STAT1, RET, PTGR1, COL6A1, C8orf48, MRGPRE, KCTD7, CBLIF, PTP4A1, CAV3, IGSF5, IFI27L1, MAG, ADCY1, TRIM50, DVL3, CTLA4, ADAMTSL5,
GATA2, CCDC40, MATK, PEF1, GAS6, B4GALNT3, COL6A2, DIP2A, ATRX, NAAA, LRRC30, CCDC88C, STUB1, H3C12, SLC25A4, A3GALT2, PPARA, ATRAID, RBFOX1, PSMF1, MYOM2, IL12RB2, PPCS, TEX38, CCNY,
ADAM11, CRCT1, CAB39, HID1, LRP2BP, FBLN5, DOK7, C2orf72, TXK, HEYL, LMAN2, CDH5, OTX1, RING1, ABCA4, DLL4, CDC42BPB, ANXA4, RILPL1, HHIPL1, PROS1, TMEM129, EVC, GPR176, FZD8,
MKRN2, CDS2, HIP1, MEGF8, C1QTNF1, EML2, ALDH8A1, SLC60A2, SNX7, HPD, MEAF6, MAP4K3, DLD, DNAJC19, TMEM53, TDG, PRKCH, MSC, UNC93A, OMA1, SPINT1, PXDC1, ASS1, GNAS, TSPAN5,
ENPP1, ACAD9, GRIN2D, CHRNG, SDHAF1, STT3A, SMIM24, PLXNB2, FBP1, GPR132, AMMECR1L, TMEM184C, SLC25A5, PGAP6, SFRP5
